Organism: Homo sapiens
Source: Enrichr library Virus-Host PPI P-HIPSTer 2020
Set type: human proteins that interact, or are predicted to interact, with a virus or viral protein
Resource: http://phipster.org/

Genes (20):
ARHGEF4, B2M, FN1, GRB2, HSPA8, ITGA4, KIR3DS1, LILRB1, LILRB2, SFN, SRC, STAT1, STAT3, VCAM1, YWHAB, YWHAE, YWHAG, YWHAH, YWHAQ, YWHAZ

Gene set: Ectromelia virus ERPV host range virulence factor
